# regulation of short-term neuronal synaptic plasticity (GO:0048172)

Organism: Drosophila melanogaster
Source: FlyEnrichr library GO Biological Process GeneRIF Predicted zscore
Set type: genes predicted for the term from their co-expression with genes already linked to it

Genes (39):
CHES-1-like, fs(1)h, Sos, fru, mld, wge, Pka-C1, wdb, chinmo, pigs, HDAC4, Prosap, Apc, spen, unc-13, Sema1a, hep, Hipk, Syx1A, Unr, kuz, Deaf1, Lar, 14-3-3zeta, tay,
robo1, Rbp, C3G, spg, trio, pan, larp, Nlg3, babo, Mkp3, ct, pum, Synj, mei-P26
